Fanconi anemia complementation group J
Mus musculus, Alliance of Genome Resources disease annotations

A Fanconi anemia that has material basis in homozygous or compound heterozygous mutation in the BRIP1 gene on chromosome 17q22.

Identifier: DOID:0111097
Synonyms: FANCJ
Parent terms: is a monogenic disease; is a Fanconi anemia
Evidence codes: IEA electronic annotation

Associated genes (1):
- Brip1 (BRCA1 interacting protein C-terminal helicase 1): implicated via orthology, IEA based on BRIP1 (Hsa)
